Organism: Mus musculus
Source: Gene Ontology annotations
Aspect: biological process
Evidence codes: IBA biological aspect of ancestor; IDA direct assay; IMP mutant phenotype

Genes annotated directly (3):
- Mst1: acts upstream of or within, IMP PMID:25049204
- Mtus1 (mitochondrial tumor suppressor 1): acts upstream of or within, IDA PMID:23565185 | involved in, IBA
- Ptk2b (PTK2 protein tyrosine kinase 2 beta): involved in, IMP PMID:12960403

Further genes annotated to more specific terms (32):
AI182371, Akirin1, C3ar1, C5ar1, Ccl2, Ccl21a, Ccl5, Ccr7, Cmklr1, Csf1, Csf1r, Cx3cl1, Cxcl17, Cyp19a1, Hc, Il34, Mapk1, Mapk3, Mdk, Mif, Mmp28, Mstn, Ptk2, Ptprj, Rarres2,
Slamf1, Slamf8, Stap1, Thbs1, Tnfsf18, Trem1, Trpv4

GO term: regulation of macrophage chemotaxis
Any process that modulates the rate, frequency or extent of macrophage chemotaxis. Macrophage chemotaxis is the movement of a macrophage in response to an external stimulus.
Identifier: GO:0010758
Parent terms: is a regulation of leukocyte chemotaxis; is a regulation of macrophage migration
Regulates: regulates macrophage chemotaxis
Child terms with annotated genes: positive regulation of macrophage chemotaxis (25); negative regulation of macrophage chemotaxis (7)
